Set: LINC01107
Species: Homo sapiens
Database: Enrichr library lncHUB lncRNA Co-Expression
Set type: genes whose expression correlates most with the named gene across public RNA-seq samples
Resource: https://amp.pharm.mssm.edu/lnchub/

Genes (100):
- FLT3 (fms related receptor tyrosine kinase 3)
- DMXL2 (Dmx like 2)
- C11orf21 (chromosome 11 open reading frame 21)
- NPIPB9 (nuclear pore complex interacting protein family member B9)
- SPDYE6 (speedy/RINGO cell cycle regulator family member E6)
- OGT (O-linked N-acetylglucosamine (GlcNAc) transferase)
- RAB44 (RAB44, member RAS oncogene family)
- LRRC37A2 (leucine rich repeat containing 37 member A2)
- PRSS57 (serine protease 57)
- CTSG (cathepsin G)
- KANSL1 (KAT8 regulatory NSL complex subunit 1)
- FAM186B (family with sequence similarity 186 member B)
- ZNF852 (zinc finger protein 852)
- SLFNL1 (schlafen like 1)
- KMT2D (lysine methyltransferase 2D)
- CCNL1 (cyclin L1)
- ZNF609 (zinc finger protein 609)
- ARID1B (AT-rich interaction domain 1B)
- SREK1 (splicing regulatory glutamic acid and lysine rich protein 1)
- EBLN2 (endogenous Bornavirus like nucleoprotein 2)
- CAT (catalase)
- TAS2R41 (taste 2 receptor member 41)
- NKTR (natural killer cell triggering receptor)
- SPDYE21 (speedy/RINGO cell cycle regulator family member E21)
- NPIPB5 (nuclear pore complex interacting protein family member B5)
- BAHCC1 (BAH domain and coiled-coil containing 1)
- ARMH1 (armadillo like helical domain containing 1)
- SPN (sialophorin)
- ATP6V0A2 (ATPase H+ transporting V0 subunit a2)
- SFPQ (splicing factor proline and glutamine rich)
- CCDC200 (coiled-coil domain containing 200)
- TRA2B (transformer 2 beta homolog)
- TAS2R43 (taste 2 receptor member 43)
- PAN3 (poly(A) specific ribonuclease subunit PAN3)
- ZNF70 (zinc finger protein 70)
- SPDYE2B (speedy/RINGO cell cycle regulator family member E2B)
- MGA (MAX dimerization protein MGA)
- SUGP2 (SURP and G-patch domain containing 2)
- CCDC62 (coiled-coil domain containing 62)
- RFX8 (regulatory factor X8)
- FTO (FTO alpha-ketoglutarate dependent dioxygenase)
- RNF220 (ring finger protein 220)
- ZNF660 (zinc finger protein 660)
- LRRC37A (leucine rich repeat containing 37A)
- TPP2 (tripeptidyl peptidase 2)
- C16orf54 (chromosome 16 open reading frame 54)
- SPDYE1 (speedy/RINGO cell cycle regulator family member E1)
- TSPAN32 (tetraspanin 32)
- HSH2D (hematopoietic SH2 domain containing)
- NFE2 (nuclear factor, erythroid 2)
- ATG16L2 (autophagy related 16 like 2)
- MSH5 (mutS homolog 5)
- ARL17B (ARF like GTPase 17B)
- ZNF8 (zinc finger protein 8)
- IL12A (interleukin 12A)
- HOXA6 (homeobox A6)
- CNTRL (centriolin)
- KRABD2 (KRAB domain containing 2)
- TSSK3 (testis specific serine kinase 3)
- ATP8B4 (ATPase phospholipid transporting 8B4 (putative))
- PLEK (pleckstrin)
- CPAP (centrosome assembly and centriole elongation protein)
- PLPPR3 (phospholipid phosphatase related 3)
- RNASE2 (ribonuclease A family member 2)
- AZU1 (azurocidin 1)
- SPDYE2 (speedy/RINGO cell cycle regulator family member E2)
- TAS2R60 (taste 2 receptor member 60)
- WDR27 (WD repeat domain 27)
- PNISR (PNN interacting serine and arginine rich protein)
- ARL17A (ARF like GTPase 17A)
- FAM229A (family with sequence similarity 229 member A)
- USP44 (ubiquitin specific peptidase 44)
- EREG (epiregulin)
- NOXRED1 (NADP dependent oxidoreductase domain containing 1)
- NPIPB6 (nuclear pore complex interacting protein family member B6)
- SEC31B (SEC31 homolog B, COPII component)
- HNRNPH1 (heterogeneous nuclear ribonucleoprotein H1)
- POU2F1 (POU class 2 homeobox 1)
- GPR12 (G protein-coupled receptor 12)
- MPHOSPH9 (M-phase phosphoprotein 9)
- LINGO3 (leucine rich repeat and Ig domain containing 3)
- TARBP1 (tRNA guanosine 2 -O-methyltransferase TARBP1)
- ZNF445 (zinc finger protein 445)
- RSKR (ribosomal protein S6 kinase related)
- NUTM2G (NUT family member 2G)
- RUNX1 (RUNX family transcription factor 1)
- ELF2 (E74 like ETS transcription factor 2)
- ZNF26 (zinc finger protein 26)
- MS4A3 (membrane spanning 4-domains A3)
- MYB (MYB proto-oncogene, transcription factor)
- NPIPB8 (nuclear pore complex interacting protein family member B8)
- TSSK4 (testis specific serine kinase 4)
- SPDYE16 (speedy/RINGO cell cycle regulator family member E16)
- GAB3 (GRB2 associated binding protein 3)
- SPDYE5 (speedy/RINGO cell cycle regulator family member E5)
- TEX52 (testis expressed 52)
- BTBD18 (BTB domain containing 18)
- IGSF10 (immunoglobulin superfamily member 10)
- CIMAP1A (ciliary microtubule associated protein 1A)
- RNF24 (ring finger protein 24)
